# Recurrent Head And Neck Squamous Cell Carcinoma

Organism: Homo sapiens
Source: Harmonizome dataset DisGeNET Gene-Disease Associations
Set type: disease
Association: gene-disease associations curated from genetic association studies
Measurement: genetic association by data aggregation from genome-wide association and other genetic association studies

Genes (10):
- DST (dystonin)
- EGFR (epidermal growth factor receptor)
- PDCD1 (programmed cell death 1)
- RPL17 (ribosomal protein L17)
- RPL17-C18orf32 (RPL17-C18orf32 readthrough)
- SMUG1 (single-strand-selective monofunctional uracil-DNA glycosylase 1)
- SNCA (synuclein alpha)
- SPATA2 (spermatogenesis associated 2)
- TP53 (tumor protein p53)
- ZNF35 (zinc finger protein 35)

Link: https://www.disgenet.org/browser/0/1/0/C4524839
